Organism: Candida tropicalis MYA-3404
Source: Gene Ontology annotations
Aspect: cellular component
Evidence codes: IEA electronic annotation

Genes annotated directly (1):
- SET1 (histone methyltransferase): part of, IEA

GO term: Set1C/COMPASS complex
A conserved protein complex that catalyzes methylation of histone H3. In Saccharomyces the complex contains Shg1p, Sdc1p, Swd1p, Swd2p, Swd3p, Spp1p, Bre2p, and the trithorax-related Set1p; in mammals it contains the catalytic subunit (SETD1A or SETD1B), WDR5, WDR82, RBBP5, ASH2L/ASH2, CXXC1/CFP1, HCFC1 and DPY30.
Identifier: GO:0048188
Synonyms: COMPASS complex; Set1/COMPASS complex; Set1C
Parent terms: is a histone methyltransferase complex
